# endosome membrane

Organism: Caenorhabditis elegans
Source: Gene Ontology annotations
Aspect: cellular component
Evidence codes: EXP inferred from experiment; IBA biological aspect of ancestor; IDA direct assay; IEA electronic annotation; ISS sequence or structural similarity

The lipid bilayer surrounding an endosome.

Genes annotated directly (23):
- adm-2 (Disintegrin and metalloproteinase domain-containing protein adm-2): located in, EXP PMID:35639786; IEA
- did-2 (Charged multivesicular body protein 1b): located in, IDA PMID:26596346
- egg-1 (LDL receptor repeat-containing protein egg-1): located in, EXP PMID:20971008; IEA
- egg-2 (LDL receptor repeat-containing protein egg-2): located in, ISS; IEA
- ehbp-1 (EH domain-binding protein 1): located in, IDA PMID:20573983
- hgrs-1 (Hepatocyte growth factor-regulated tyrosine kinase substrate): located in, IDA PMID:15998324
- hrg-1 (Heme transporter hrg-1): located in, IDA PMID:18418376; IEA
- maa-1 (ACB domain-containing protein): located in, IDA PMID:16870706
- marc-3 (E3 ubiquitin-protein ligase marc-3): located in, EXP PMID:38278786; IEA
- mvb-12 (Multivesicular body subunit 12A): located in, IDA PMID:17895996
- ppk-3 (1-phosphatidylinositol-3-phosphate 5-kinase): is active in, IBA | located in, IEA
- rab-10 (Ras-related protein Rab-10): located in, EXP PMID:20573983; EXP PMID:26393361; IEA
- rab-8 (Ras-related protein Rab-8A): located in, IDA PMID:20573983
- rme-2 (EGF-like domain-containing protein): located in, IDA PMID:15895077
- rme-8 (J domain-containing protein): is active in, IBA | located in, IDA PMID:11451999; IDA PMID:26783301
- sorf-1 (Suppressor of organelle fusion 1): located in, ISS
- sorf-2 (Suppressor of organelle fusion 2): located in, ISS
- tsg-101 (Tumor susceptibility gene 101 protein): located in, IDA PMID:19432559
- tsp-12 (Tetraspanin-12): located in, EXP PMID:31988138; IEA
- tsp-14 (Tetraspanin-14): located in, EXP PMID:31988138; EXP PMID:35089916; IEA
- vps-32.1 (Charged multivesicular body protein 4b): located in, IDA PMID:19432559
- vps-37 (VPS37 C-terminal domain-containing protein): located in, IDA PMID:17895996
- vps-41 (Vacuolar protein sorting-associated protein 41 homolog): located in, ISS; IEA

Genes annotated directly: is active in, IBA (20):
- aho-3 (Alpha/beta hydrolase domain-containing protein aho-3)
- vps-13D (Ricin B-type lectin domain-containing protein)
- snx-1 (PX domain-containing protein)
- cnt-1 (ANK_REP_REGION domain-containing protein;Arf-GAP with coiled-coil, ANK repeat and PH domain-containing protein 2;Truncated cnt-1)
- vacl-14 (Protein VAC14 homolog)
- rbg-3 (Rab-GAP TBC domain-containing protein)
- smf-1 (NRAMP-like transporter smf-1)
- smf-2 (NRAMP-like transporter smf-2)
- apd-3 (AP-3 complex subunit delta;AP-3 complex subunit delta domain-containing protein)
- Y71G12A.4 (AB hydrolase-1 domain-containing protein)
- smf-3 (NRAMP-like transporter smf-3)
- pkhm-2 (PH domain-containing protein;RUN domain-containing protein)
- F01D5.7 (Serine aminopeptidase S33 domain-containing protein)
- sym-4 (WD repeat-containing protein 44)
- T19A6.1 (PQ-loop repeat-containing protein 1)
- vps-13A (Vacuolar protein sorting-associated protein 13)
- F01D5.8 (Serine aminopeptidase S33 domain-containing protein)
- Y41E3.18 (Serine aminopeptidase S33 domain-containing protein)
- C50B6.9 (Serine aminopeptidase S33 domain-containing protein)
- rab-35 (Ras-related protein Rab-35)

Genes annotated directly: located in, IEA (19):
Y87G2A.18, Y41C4A.11, C08E8.1, Y40H7A.11, F16F9.1, lmp-2, Y22D7AL.15, vps-20, B0348.2, Y37D8A.6, B0348.1, vps-53, F36G3.3, Y37D8A.8, ZK632.12, Y37D8A.26, C30B5.2, Y87G2A.19, rme-1

Further genes annotated to more specific terms (52):
rap-2, tat-1, vps-25, vps-8, spe-48, Y50D4A.4, sid-5, marc-4, ocrl-1, vps-60, vps-36, vps-2, lmp-1, rab-14, lst-2, vps-16, bus-6, F13H10.3, vha-5, rab-7, vps-4, chmp-7, snx-3, Y74C10AL.2, scm-1,
obr-4, emc-5, vps-18, chat-1, rfip-1, nhx-5, vps-11, mig-14, tag-340, vps-22, aka-1, C01A2.4, vps-39, vps-33.2, F41H10.4, arf-6, vps-28, rab-5, pipp-4P, CD4.11, R12C12.5, marc-5, rab-11.1, vps-24, sdpn-1,
strl-1, mon-2

Identifier: GO:0010008
Synonyms: endosomal membrane
Parent terms: is a cytoplasmic vesicle membrane; is a bounding membrane of organelle; part of endosome
Child terms with annotated genes: ESCRT I complex (6); ESCRT II complex (3); ESCRT III complex (9); extrinsic component of endosome membrane (1); early endosome membrane (27); late endosome membrane (43); Vps55/Vps68 complex (2); recycling endosome membrane (18); postsynaptic endosome membrane (1)
